Organism: Homo sapiens
Source: Enrichr library Rummagene signatures
Set type: gene sets mined from supplementary tables of open-access papers
Resource: https://rummagene.com/

Labelled down (410):
GINS4 SP100 BCAT2 DNAJC25-GNG10 LHX8 FIP1L1 KIR3DL2 FNTB SACK1A DOCK9 KIR2DP1 TARS1 CAMK1D MYRIP ELP4 DHODH ATOSA DEFB130A MAPK6 CEACAM5 AMY2B PMCH F10 PRSS50 ITIH4
HTR2A DHRS4 STX17 SEC14L2 TTC39B FGL1 FOLR1 NFIA SIN3A LY75 BABAM2 JDP2 FAAP20 MCF2L MAN2C1 TRIL PPP3CB MICU3 TMEM202 R3HDML KIR2DS1 TRPM3 HAO2 SNX29P2 BAZ2B
KIR2DS2 KIRREL3 LMO3 SEPTIN9 KIR2DL1 PLA2G12B PBX3 RBFOX3 POMT1 RAB6D SOD1 TMC3 GPR35 CLK4 KIR3DP1 FAM47E CHURC1-FNTB SPNS2 LILRA4 CHKB ZNF609 ENDOU DCXR NT5DC3 ATOH8
AKR1C1 ADK RBM26 HS3ST4 SYT2 KCND3 PLCH1 TBCA RAB11B TPM1 B4GALT1 LILRA3 PLCZ1 DEFB130B SOWAHB DENND6A SNX3 SLC22A5 TSHR H2AZ2 PMVK PMCHL1 SHFL RALGPS1 FLVCR2
PRKAG3 HHIP KIR2DL2 GRTP1 CYP2U1 LNX1 KDSR SLC26A4 SLC22A4 RGS12 MINPP1 MYDGF FMR1 LMCD1 TP73 SH3BP5 RREB1 TSPAN9 KIFC3 F11 TANGO6 LAMA5 HIPK1 RNF217 DDT
DNM3 KIR2DS3 BNIP2 SLC46A1 ERRFI1 KIR2DS4 MAPT ACSM5 LILRA6 NR1H2 CEACAM7 FMO4 PSG8 HOXC6 FARS2 KCNIP3 KCND2 GRIN2B NTN1 L3MBTL4 LILRB1 CLN8 SLC2A9 CCDC170 AGAP1
TAF4B KBTBD11 EPN1 TAF1A OGFR CYP2D6 RUNX1 ST18 CDH1 RAB6A OBSCN AATF HOXC5 A1CF KIR2DL4 TMC5 AKR1C4 CEACAM1 PSG7 SQLE UPP1 EHBP1 AKR1C2 HNRNPM SNX29
DAPK1 DOCK1 RANBP10 SERPINF2 CPB2 SACK1C RNF215 AVPR1A KIR3DL1 CEACAM6 SCEL FMNL2 PPP2R5C ROBO4 CYFIP2 LILRA2 CYP2D7 CADM1 THRB MAPKBP1 CAMTA2 CYP2E1 SCUBE1 FMC1 HAND2
AKR1C3 NFATC3 CPT1B MTA1 SGMS2 LRRN2 SPESP1 CPS1 ZG16B EIF4B ACAA2 PSG6 BCAN NDRG2 CAMK2D SORD NDP GCC2 ARHGAP15 LUC7L2 FAM181A NICN1 MVB12A ASAH1 REXO1
CEACAM21 ZNF729 PIGO PDGFB PRIMPOL PAOX SALL1 ELAVL4 GREM2 TMEM196 RTN4RL1 DHRS4L1 TRIM50 CD36 MBTPS1 DNAJC25 ADORA2A COQ9 CAPN7 RB1 PSG9 SORBS3 HOXC4 MBNL2 EAF1
CACNA1G NAV2 GNRHR PRDM16 FAM86B1 RAPGEF3 USP54 TJP1 STX2 DGKB HOXD11 BLOC1S1 TIPE1 USP8 TRPV1 HNF4A TMTC1 MYBL2 FETUB SPRN NLRP9 DCAF11 SYT1 FAM107A CCDC81
LIPE CDC14B RPH3AL AMY1C ETFB KIR2DS5 PEX14 MPC1 CA3 KLF15 HNRNPH1 TIAM2 PYGL MAP2K5 METTL6 PRR7 LRMDA LPIN2 ZBTB25 BAG3 EGFL7 GRK6 RDH5 PSG3 RAB6C
ANGPT4 NRXN1 HPD SMIM14 GNAQ KIR2DL3 NF1 LILRA1 PSG1 FOXP1 DNMT3L ZBTB20 PROX1 KIR3DS1 DIXDC1 AMY1A ARIH1 NPR1 TCF7 PDXDC2P KIR2DL5B HADH AMY1B DNAI2 GAS6
LILRB2 MTHFS RC3H1 CDC14C ANKRD44 GNA11 MMADHC MARCHF6 FAM47E-STBD1 TAT SORL1 KIR3DL3 AMY2A LAMA4 PSG4 DHRS4L2 HCK RORB RNF135 SYN3 TPRG1 CAPN15 SIAH1 GABPB1 VEGFA
CCM2L KIR2DL5A USP30 SPON1 PPP2R1A HSD17B3 EEF2KMT SLC37A1 PDXDC1 UPB1 HS3ST3B1 GRK5 ADAMTSL3 MSRB3 DDTL MTERF1 SLC24A3 SLC29A2 DEPDC1B NDUFAF1 ADAMTS17 LILRB5 SEMA6A FAM86B2 PPP2R1B
EXO5 FMC1-LUC7L2 DNAJC16 C8B RUNDC3A TLN2 E2F1 ID2 HIKESHI JAKMIP2 IGF1 CXCL17 VIP SLIT3 CD302 HLCS LTA4H LY75-CD302 SLC16A1 NT5C1A TMCC1 DAB1 PMCHL2 TBC1D24 IQSEC3
KCNA3 LONP2 HAL POU3F3 DSG2 AMT SEC24C ANK1 DYRK4 ANGPTL4

Gene list: PMC7427719-13046 2020 1664 MOESM5 ESM.xls-down Test Vs ctrl-Unnamed 20
Study: PMC7427719
